Organism: Rattus norvegicus
Source: Rat Genome Database, Mammalian Phenotype annotations

Genes whose perturbation gives this phenotype (1):
- Dhh (desert hedgehog signaling molecule): PMID:21062903

Phenotype: abnormal fetal Leydig cell differentiation
atypical formation of or inability to produce the first or fetal population of Leydig cells (FLCs); in mice, FLCs arise in the testicular interstitium between E12.5 and E13.0, approximately 1 day after the appearance of Sertoli cells; Sertoli cells trigger differentiation of steroidogenic factor 1-positive (SF1-positive) progenitor cells into FLCs via paracrine regulation; the intercellular Notch signaling pathway is also involved in FLC establishment and maintenance; the FLC population increases dramatically during embryonic development despite the fact that differentiating FLCs are mitotically inactive, suggesting that expansion of FLC populations results from differentiation of progenitor cells, rather than cell division of existing FLCs; the SF1-positive cells in gonadal primordia are the primary source of FLCs but other sources such as neighboring mesonephros, migrating neural crest cells, and cells from the coelomic epithelium or interstitium are potential contributors also; at the end of fetal life and during the first 2 postnatal weeks in rodents, FLCs are gradually replaced by adult Leydig cells (ALCs)
Identifier: MP:0013603
Synonyms: abnormal FLC differentiation; abnormal foetal Leydig cell differentiation
Parent terms: is a abnormal Leydig cell differentiation
